# Ehlers-Danlos syndrome spondylodysplastic type 1

Organism: Drosophila melanogaster
Source: Alliance of Genome Resources disease annotations
Evidence codes: IEA electronic annotation

An Ehlers-Danlos syndrome that is characterized by short stature, developmental anomalies of the forearm bones and elbow, and bowing of extremities, in addition to the classic stigmata of Ehlers-Danlos syndrome, including joint laxity, skin hyperextensibility, and poor wound healing and that has material basis in homozygous or compound heterozygous mutation in the B4GALT7 gene on chromosome 5q35.

Associated genes (1):
- beta4GalT7 (beta-4-galactosyltransferase 7): implicated via orthology, IEA based on B4GALT7 (Hsa)

Identifier: DOID:0080738
Synonyms: B4GALT7-related condition; defective biosynthesis of PDS; defective biosynthesis of proteodermatan sulfate; dermatan sulfate proteoglycan; EDSP1; EDSSLA
Parent terms: is a autosomal recessive disease; is a Ehlers-Danlos syndrome
